Organism: Homo sapiens
Source: Harmonizome dataset ChEA Transcription Factor Binding Site Profiles
Set type: transcription factor binding site profile
Association: gene-transcription factor binding site profile associations from low-throughput or high-throughput transcription factor functional studies
Measurement: association by data aggregation

Genes (2548):
PTMA, CDK17, MARCHF4, MRPL44, SARAF, DOCK9, RBM27, HERPUD2, LINC02913, RHOF, ACTN4, PDCD1, AKT1S1, ZNF474, CTSZ, ANO10, VKORC1L1, TMEM151A, ICAM4, NOTCH2, ARMH1, TVP23A, WDR20, E2F2, RNF19B,
RIPOR3, ACSL5, ZNF580, WDR7, LRRC37A3, XPO7, INSIG1, BSDC1, CDK5RAP2, FURIN, EEF1A1, POC1A, MACROD2, CKLF, OAZ2, HAUS6, WWC2, RGS6, NRROS, ZNF469, WDR25, ST3GAL4, NUFIP1, TCHHL1, HPSE2,
PLXNA2, KLF2, PHLPP1, KLF9, KDELR2, HES5, KSR1, CALM1, CCDC180, ALAS1, AGPAT3, HINT1, SRRM4, MTMR3, PDE4D, SOCS1, MSTO2P, MYO18B, LUZP1, TMEM120B, VAV3, BCAR3, SIGLEC6, COL23A1, PLCL2,
NUP62CL, GSE1, SLC17A5, RAB33A, RILPL1, SERHL, UBASH3B, NOXRED1, FAM222A, KCND1, RAB30, MIR9-1HG, KRT1, ATP9B, H4C8, TFDP2, LBH, NDST3, ST6GALNAC3, ASAH1, NSMCE2, MAPK6, MB, PRDM16, COL27A1,
SLC32A1, CA14, CYP4F2, IFNAR2, IFIT3, DEPTOR, NAB1, ZNF77, SAMD4A, PARL, MSX1, SMTN, MIR760, DDOST, DUSP19, ENDOD1, MACROH2A1, NBAS, FBXO25, PTPN14, KIF3B, SLC38A10, BRWD3, SCARNA16, IL13,
ATXN1, SERPINB1, DLL4, KLHL24, ADARB2, OR2S2, YWHAZ, EYA4, NBEAP1, RYR2, SEPTIN11, DNAJC9, SMOX, SPECC1L, CDRT4, VPS11, SKAP1, GNG12, WASF3, FYB1, PRXL2A, LOC646214, SIRPB2, C2CD4B, FAM53B,
PGBD2, NSD2, MEX3B, CHD4, BNIP5, PAK4, AMPD3, NUDT5, EXOSC1, FECH, ACSS2, PCNX1, PLCG2, CTNND1, GOLGA8CP, TSEN54, GMDS, SYF2, PAIP2B, ROBO4, CALN1, DCTD, ZSCAN31, KALRN, CRYBA4,
AGTRAP, GAB1, ZNF608, CCDC57, BCAS1, CHAMP1, ERC2, MYH9, DNAJB6, AFF3, PRKG1, SLC6A12, ERC1, ITPR3, SNORA28, HBD, ARID3B, DMXL1, CD248, C7orf25, ZNF557, ITGB2, CENPF, SLC14A1, ALDH7A1,
CISH, SLC12A7, PTGDR, PRTFDC1, ARL15, CCRL2, EXOG, IFIT2, ADGRE3, FER1L6, KBTBD3, IL1RAP, EPS15L1, AASDHPPT, XXYLT1, SYTL2, PHACTR4, C10orf71, INPP5A, WNT4, PTHLH, KBTBD6, SNORA38B, ASCC2, CCNG1,
ERICH6, SLC24A3, RNF222, PPOX, CDKN1A, ACSBG1, ATP1B1, GYPE, CR2, SLCO4C1, CD5, SWAP70, DYNLL2, LPIN1, ANXA2P3, RAPGEF5, VWCE, VPS25, PTGS2, GRIK1, FAM135A, S1PR1, SSNA1, CEP295, EIF3B,
SPINK4, NEMF, C19orf53, RABGAP1L, HOXB1, LPP, KCNQ5, RREB1, ALLC, CACNA1D, PHYH, XIRP1, CCDC186, BAHCC1, MTRF1L, C5, ARHGEF11, DENND4A, FRAT1, NPEPL1, RBBP5, FBXL12, AKAP5, SLC7A6, CBR4,
AGPAT5, C1orf159, STXBP2, FNBP1L, WEE1, GALNTL6, COBL, ACTBL2, STX1B, METAP1, CERT1, SP8, ASRGL1, PDE9A, SH3TC1, PEX39, ACTB, NAIF1, RAP1GAP2, ARRDC4, SETD7, HELT, MYD88, PIPOX, NSMCE1,
TSPY4, FAF1, POC5, IL18R1, PHACTR2, VPS35L, RNF121, RGS10, OGFOD1, NSUN4, NT5C3A, RAD54L2, NFYC, TRMT9B, NEUROD2, SLC30A7, SNAP23, SLC35F6, HIGD1C, C21orf58, THBS1, UBASH3A, C17orf67, GRHPR, RPTOR,
LRRC27, ATP8A2, SLC20A1, KIFAP3, MAP3K3, CACNG2, EVI5, TPM1, FER, ZDHHC19, BMERB1, ANGPT1, PLG, NALCN, PRAG1, RHOH, PSMG1, TGFBR1, AGMO, RASGRP4, FGF6, FOSL2, CHD1, TIE1, KCNK3,
LCOR, INPP5D, PDXDC1, GATB, TG, TP53I11, STIM1, CLYBL, SLC24A1, TMEM101, MIR187, SLC14A2, SASH3, CACNB2, FAM86C1P, SEPTIN7, CFDP1, PLEKHA6, OR2W3, EHD1, UNC80, SP1, RTN2, UCK2, NMT2,
PLEK, LINC02870, MYORG, IMPA2, SPATA9, CYLD, RBM19, CCT5, HEMGN, CD8A, AKAP1, KMT2A, ANKRD30BL, TBXAS1, NDUFAF6, HSPA9, PIK3R5, KCNQ2, ZNF236, MUC20, MIR3667HG, DCTN6, DAPK1, SPRING1, ABLIM1,
MBP, XIAP, ELP2, TAB1, NTNG2, LINC00313, CCDC60, CIT, SVEP1, MIR1-1HG, MLPH, STAU2, H2BC8, PPP1R9B, UBE2F, SAMSN1, POLR2G, IFT81, SPTLC1, DTX2P1-UPK3BP1-PMS2P11, APOBEC2, CKB, ZSWIM4, IQSEC3, SEMA4B,
ZNF414, SYT6, TP53INP2, TRIP4, SLC24A2, MBNL1, UTP25, SLC9A5, C2CD2L, RNF13, PRTG, AK2, PPP2R1A, ITGA8, STAT6, FMN1, DACH1, ARB2A, KIAA1217, OR51B5, CTNNA1, KCNN3, ODF2L, PRUNE2, ZEB2,
SMU1, BANF2, EXTL1, COL24A1, METTL15, ZFAND6, PPP1R15A, CD55, ARL8B, TRIAP1, PABIR3, SLC4A1AP, CYSLTR2, INCENP, EXOC7, NIPSNAP3A, FAM53A, DNAH1, MRPS23, CBX8, TRERF1, TANC2, ADCY2, PLXNB2, SLC2A3,
RAB33B, PPARGC1B, DRC7, ANKRD55, HOXB2, PWP1, HDAC8, WDR13, LOC493754, ADCY1, INHA, AIG1, LDLRAD3, RANBP10, SND1, RASSF6, EXOC3L4, KCNQ1, ID1, HIPK2, LACRT, RHBDL3, HAPSTR1, ZNF74, PLLP,
MAN2A2, VCL, PABPC1, TBL1X, PIWIL3, RTN1, COQ7, LRRC37A, NUDT21, HHAT, STAT3, C1orf116, FIGNL2, ASIC1, PLET1, POGK, EGLN3, FAM187B, ABTB2, TTPAL, CCL23, SNAR-E, ENO3, DISC1, UXS1,
ABHD2, RUVBL1, ITGB1, CDCA4, MYB, SLC1A5, PLSCR5, NME6, SLC25A32, LINC00520, NEDD9, GGA3, NHSL3, MAN1A1, CCDC12, CPN2, PRMT2IP, RAB36, DUSP10, CR1, SIAH2, SNAP47, SLC8A3, SLC16A10, ADAMTS14,
GPX1, ACVR1, PDZD8, TMEM130, ENG, DACT2, DNAJC27, GABRG1, WIPF3, HSP90AB1, HSD17B14, CCDC175, TRIM47, SKI, CLIC4, ETV7, PRSS12, HECW2, PLCB1, GLUL, ANKRD17, CDH1, PHB1, FBRSL1, MIR145,
PARVB, RPS6KA1, MUC6, BCAS3, CHID1, DGCR6, MINPP1, PNPLA6, EIF5, HMGN2, PHF2, LINC02880, MILR1, IL2, PAPPA, SLC16A1, MAVS, PROS1, KLHL28, CPB1, ZP4, VAMP4, ELF1, SLC39A13, JAZF1,
SPI1, CCR9, STUM, PCID2, FZD8, NAPRT, DLK1, TTC32, LRP1, DDIT4, MAD2L1BP, SFR1, ITM2A, PRPSAP2, LRRC8D, VCPIP1, CDC16, CBFA2T3, CHD2, RECK, IL17RA, CD4, SMS, BPESC1, PLPP1,
RAMP1, ABCA13, AHI1-DT, LINC00092, MIR548D1, NCF4, CXADRP2, ACRBP, CAPZB, NFAM1, ERG, PPHLN1, GOLIM4, RABGGTB, SPPL2B, CDK6, PGC, HPD, ILDR2, QSOX2, ZBTB7A, FGGY, CHST5, HSPA12A, CTDP1,
TMEM35A, DUSP23, SNORD103A, MBL2, TNIP1, ARHGEF12, DNAJB12, GALNT6, ABHD3, PLAAT3, GDF3, RPAP1, SLC9A9, OR51B2, P2RX6, WDR70, RSU1, RBM20, XKR5, C1D, DENND1A, SEC14L1, POU6F2, SLC38A2, RNF216,
ARMC8, AKR1C6P, CD300LB, FAM149A, MIAT, PARD3B, CLU, FGF23, CDK15, OR6N2, TP53TG1, KIF26A, MAPK13, HSPA13, SYNE3, RPS15, TXN2, LIF, HNF1A, SNHG20, BEND7, HLTF, PRDM7, PPP2R2A, TRPM1,
TBC1D22B, PDGFRL, NAV2, PRKCQ, OR2T8, PLXNC1, CBX4, BOLA3, ANKRD1, STPG4, TOP1MT, UBL7, DKK3, KCNMB2, ARHGAP17, FAIM2, FADS2, GFOD1, SCOC, BMF, LOC653653, GPR155, CBX3, OSGEPL1, NCLN,
RNASE3, LRRC17, KIT, SCD, TTC33, BCOR, SYNC, USP18, ADRB1, AP2B1, ARHGEF18, WDSUB1, CEP131, SNORD56B, SLC4A1, CD180, SERPINB9, LPA, MVK, SLC2A8, ZMAT4, TMEM41A, PRUNE1, FLI1, DDX41,
C2orf66, EEIG2, SEC22B, ITGAM, EFR3B, RASAL2, SLC45A4, SREBF2, HIC1, ATP11A, GRIN3A, LRMDA, KLF1, AFG1L, CAV2, SORBS1, MTHFD1L, GPATCH2L, NUP210, NFIX, FAM194C, GP1BA, GALNT10, ZBTB16, RALGDS,
LOC389705, AK1, ACSF3, CSMD3, MED13L, UBE2G1, NEUROG1, AFF1, NFATC1, MIR146A, CLUL1, NPRL3, CCND1, BCL2, STK10, UBR5, METTL18, LOC402644, BICDL1, MGAT3, ABCB5, GNPTAB, PPP1R3B, CREB3L3, SPTB,
NDUFV1, DTL, DOCK5, NFIB, RNF187, FOXJ1, TMT1A, ZCCHC8, ZNF79, FSCN1, RGS13, CLDN14, RRBP1, TTTY18, TMEM131L, PEX5, EFHD2, LINC01588, HCFC2, HK2, ADGRG1, GYPC, SAMD12, ST18, PLSCR1,
IFNB1, ATL2, PARD3, PPP2R3A, TNFSF10, BTN3A2, SPATA3, SORD, CACNA2D4, C2CD2, LINC00523, THEMIS2, GNB1L, RBMS1, SLIT3, INKA1, FSTL4, SCARNA1, B4GALNT4, FRY, DNAJA2, TENM4, KY, CARNMT1, FAM171A1,
EVPL, WDR75, OR13D1, DNAAF9, PREX2, UPP2, STRN, TRARG1, SF3B5, LTF, EWSR1, NOC4L, HES1, HDAC6, AFTPH, SFXN5, CRYM, MAX, MAPKAPK2, FBXL9P, RIN2, PTP4A2, PCDH1, AJAP1, CEBPE,
TGM1, ABCB11, C4orf50, AHR, CHLSN, MCU, GLYCAM1, PCSK6, ANXA6, RASSF10, ANKRD6, ZNF419, INSYN1, KLF10, PIK3R6, ANP32E, ATP5PO, HOXB3, PCDH9, MED29, SH3GL1, RASD2, GATA2, FAM20B, MGAT5B,
CYB5R4, ZFP36, F11R, VCF1, PIK3C2B, IFIT1B, FBH1, AK8, TNS1, MIS18BP1, RACGAP1, ETFA, LIPC, NPR3, CCN4, UTRN, COL9A1, RSPH1, THOC2, ABL2, CHST11, PCIF1, DCAKD, PLD6, PDE8A,
PLEKHF2, POLR1D, ELOC, ERN1, DOK3, SYK, SOCS3, BFSP1, MIR192, RYK, IFNGR1, SCN9A, CD14, LINC02860, TLE6, DCLK1, TPCN1, PPP1R14C, PGM2, ICAM5, FRMD4A, RALGAPA2, MARCHF8, GATM, RSPO4,
KIF9, SDHAF3, EYS, GPR132, H4C4, ELAVL1, CCDC33, C21orf91, SSC5D, SNN, GHR, FDXR, RNF213, MDGA1, TMEM236, PCNT, WNT3, CLDN7, ZNF335, EIF4EBP1, ADORA2B, H1-3, SDHAP1, HGSNAT, HADHA,
RTL10, CCND3, ABCF3, PTTG1, RBM15B, FSIP1, DEFB1, LOC374443, DPP6, NSFL1C, IDH2, RBM39, PDIK1L, WFIKKN2, DENND3, KLC2, DEGS1, LYST, DYNLT5, SHISA7, H1-4, PCAT4, S1PR4, TRIM48, SDR9C7,
RILP, CDH19, ANKRD33, HSD17B12, ATP8A1, CIC, MYEOV, NFASC, CRISPLD2, IFITM3, FBXO11, SOS1, VAV2, SEC61A1, SLC25A38, CFLAR, PP2D1, DHRS9, SIGLEC12, CPOX, TNK2, TINAGL1, SNORA7B, C8orf76, TIMM10,
LCA5, FXYD5, ODF1, MLH3, KLHL35, TLNRD1, CCDC9, UBAC2, PGLYRP4, DSTYK, ZNF253, STAM, STAT5A, CD2, RAB37, LOC100128239, NETO2, RHPN1-AS1, TSPAN9, MNMIP1, SLC26A3, CACNG6, IL1R2, CHM, CLDN10,
AGO2, NFE2L3, EPB41, CENPP, MAP3K9, CEP20, SLC19A1, GADL1, GATA1, CLCN4, SRP72, ZNF81, C1S, UNC5A, JARID2, C20orf202, ITGA9, MED15, UGCG, RAPGEFL1, RPH3AL, LSM7, ANKRD9, CAP1, SLC6A19,
ST8SIA1, OR4C46, IL2RB, NUP153, TRIM24, WDR59, KHDRBS1, ADD1, YPEL2, RERGL, MAML2, CROCCP2, ZNRF2, GNAQ, AKNA, LMO2, KLHL18, SEMA6A, IFNW1, EED, AMD1, RTN4, FLNB, FOXN2, ELF4,
PALLD, HTT, ASAP1, RBM38, TIAM1, ZBTB9, GAS2L1, PBX4, SSH3, LRTM1, WNT11, CNRIP1, LOC152225, SRSF3, AGAP1, SCFD2, CSF2, POLA2, LHX2, TTTY3B, ELAVL3, C5orf24, WDR81, TRIOBP, GP1BB,
CCDC7, MEIS1, NABP1, LBP, HDAC11, LOC100130691, TTLL11, HBE1, NXN, SNORD7, ODAD4, TSPAN5, RUNX3, CLEC16A, KRT9, CTNS, KIAA0232, CUX1, FOXL1, GFI1B, SLC17A9, MSI2, PLEKHO1, NUDT9P1, MACF1,
DDX1, EPM2AIP1, ALDH2, KAT2B, ASPH, FAM41C, ITPRID2, POLM, CLEC17A, SPATS2, BTG2, MITF, KCNK16, MAD1L1, ABCA9, MED10, LRIG2, EXOC6B, REST, GHSR, TRANK1, CRP, GDPD1, KCTD16, PDE1C,
OPA1, MRPS24, MAML3, C12orf43, ERMAP, PPP3CA, MCTS2, GBP5, C5AR2, OPRD1, SUGT1P1, ZNF107, RUNX1, ASH2L, RNF130, SACK1F, TRPS1, SPRY1, VENTX, JPH3, MOV10L1, TMEM51, MNDA, ANK1, LDLRAD4,
PIGL, MIR548C, CORO2B, ARHGEF3, ALKBH1, ILKAP, FIBCD1, SLC25A37, LOXHD1, ZNF396, LPIN2, DEFB136, GAN, KLF7, FCN3, CDKL4, CYB5B, SLC9C2, GPR141, MIR133A2, FGD6, INO80C, TUBAL3, OXR1, ERRFI1,
LOC91450, HEXIM2, IER5, COX16, ZNF438, FAT3, ZBTB7B, ETFDH, SEPTIN9, COL4A2, BRSK1, CTR9, GAD1, NOX5, CHRNG, ITPR1, PITHD1, RHBDD1, IRS1, TNS3, RIPOR1, TRAPPC9, C5AR1, PGAP2, RHAG,
SLC28A2, SFI1, SLC26A5, CRIP1, TMEM38A, DYNC1LI1, DMAP1, VWA5A, TMEM54, LOC494141, ZFPM2, CCL18, FBLN7, SLC36A1, EGFL7, TXNDC5, GATC, DNASE1L3, KRT2, ITPKB, EXOC6, SEL1L, IGSF3, TLK1, CEP162,
HHEX, IRX4, ZFTRAF1, PRKRIP1, CPXM1, CDK12, NEU3, USP4, FOXL2, FAR2, MGST2, PARP11, GBP6, ALDOA, ART4, FAM89A, SNX4, PVT1, PRKCA, NEUROD1, USP50, MSH3, NEURL2, CFAP418, PPFIA3,
ELMO1, MPL, ALS2, PCDH7, SEC14L2, PRPF18, TUT4, TEX2, LRRC32, ELOVL5, LOC645752, IARS1, MANBAL, LSG1, F2RL1, SLC2A1, MTMR12, SHOC1, R3HCC1L, PITPNC1, STK24, GALNT2, C1orf216, HAND1, ZNFX1,
MLLT3, RFX2, PLTP, CMAHP, RAB4A, TSC22D1, TAB2, MACROD1, SSTR1, WRNIP1, SCN10A, MIR135A1, CD163L1, H2AC15, STXBP5, RIC1, GOLGA4, RPUSD2, ZSWIM7, DYNLRB2, PRKAR2B, BIRC6, DYRK3, PWWP2B, NMUR1,
RNF24, ULK3, CFAP161, TSFM, IL1R1, ARL6IP6, FREM1, RGS18, MECP2, GSN, STXBP6, ID3, MCFD2, COL5A1, SEMA5B, HYOU1, WWP2, TCEAL9, BHLHE40, BSPRY, RNASE7, DRD5, SC5D, FUT8, PHACTR1,
CAPN1, DHRS1, ZSCAN5A, BRD3, VPS53, SIRT5, SFXN1, ADGRG3, OBSCN, DPF3, MEF2D, TMEM107, SIRAL2, IL9R, SZRD1, CUL4A, BLOC1S4, MECOM, CMIP, OLMALINC, MTREX, LINC00174, PNMT, FOXO3, NOP9,
PRDM11, TUBB4A, SPATA16, AOX2P, KLF13, NUP98, HRH2, TARBP1, CEP63, TNFSF9, DNMT3A, SELENOS, SLC47A1, ZGLP1, TTC39B, NUDT4, RHOBTB3, ZFYVE28, HTRA3, RAP1A, LEO1, MAPKAPK5-AS1, POLL, PDCL3, DOCK7,
CRTC3, TSPYL4, WBP2, CCP110, TRMT2B, NTSR2, BTNL3, ZNF91, PRNT, TMEM40, LIPT1, CACYBP, SMG5, LOC100272217, OPN1LW, IL16, EXOC2, PYGL, ASB1, MSTO1, N4BP1, OXER1, EFCAB8, GSAP, SUPT4H1,
LTBP1, NICN1, DYDC2, ANTXR2, TESMIN, C2CD5, PANK2, LZTFL1, GRWD1, ANKRD40CL, KBTBD12, LPAR5, DHX32, C1QTNF9, SNX10, MYT1L, POMC, PLCE1, PTPRN2, LMX1A, SUGCT, LINC00518, EPGN, NUP188, AFG3L2,
COL12A1, ARHGAP18, TMEM145, RPL35, UBE2QL1, GGT3P, PTCRA, RGS1, SOX13, CTNND2, LIMD2, CKS2, F2R, GRM4, PACSIN2, EEIG1, DKK1, SLC7A5, TMEM68, NUDT9, SCUBE1, RERE, JUNB, DEFB115, LPCAT3,
GNB5, PXYLP1, UNC119B, DAG1, ZNF542P, TMEM260, CCL25, CEP19, ATP1A1-AS1, MFSD1, GRK5, TJP2, DPH5, MUC13, TFRC, POTEA, MAP3K5, TENT5B, JAKMIP3, IL15RA, UBAP2, CIBAR1P2, LURAP1L, UST, FOXP1,
SHC3, CYP3A43, HNF4A, ABCC3, TMEM244, ATP6V1C1, INSR, CSPG4, ERCC1, MRPL1, NOS1AP, DYSF, SLC52A3, KCNA2, SYPL1, PPP1R12A, RALGAPB, DUSP7, DLD, ETS1, YEATS2, ZNF219, TOP1, KCNA3, GATA5,
KIF3C, SLC39A6, TMEM9B, CLCN5, TREM1, MIR609, STON2, LINC00200, PLEKHA2, ERI3, RHEX, ZNF846, RMDN3, TMCC1, COX7C, CCR1, ELOF1, RUNDC3A, GRHL1, ANXA4, ARID3A, NONO, IL6R, TBC1D13, HYDIN,
STARD13, CD83, OSBPL8, MIR200B, SHARPIN, HSD17B6, SLC35E1, NDEL1, JAG2, XKR6, SYNDIG1, USPL1, PPM1L, TCF4, PLXNA4, TLCD3B, SNORD22, PTPRF, IRAK2, TAS2R41, CHST6, PTPN6, TXNDC2, ARHGEF6, AACS,
MYMK, NPY4R, MOB1A, CADM3, ST6GAL1, SDF2L1, RASA3, DLX2, MIR142, DPYSL2, HPSE, MATCAP1, SAA4, LIMK2, RPS6KA2, ZFP36L2, GGTLC2, RGPD3, VOPP1, EMG1, ANKRD11, TSGA10, CERS6, OXSR1, DEPDC1B,
FAM30A, ANP32B, H1-0, HMG20B, GMPPA, AZIN1, BIN1, MIR553, CLASP2, NME8, UPB1, ARHGEF28, TUBB1, SESN3, VPS18, PRDM8, UBE2W, RBFOX1, TEX44, ZNF141, CDKAL1, FOXN3, MIPEP, SLC44A1, MRPS31,
FOSB, JPH4, ARHGAP40, HIVEP3, GCNT2, LINC02249, LAPTM5, DPM3, CCNJL, PHF21A, NTN5, ZBTB20, PER3, CD34, TMEM98, ZNF652, XPO4, RSBN1L, EBF4, SRCAP, ZDHHC7, NEU2, MGLL, RFC2, SWT1,
CUEDC1, SNX33, AKR1E2, FES, GABRR2, ACIN1, KLHL32, SCRT2, PLAGL1, KLF3, UNC13D, PKIG, TSNAX-DISC1, YIF1A, LOX, MYO1C, MYOM1, LRP4, MED9, MCPH1, GALK2, BCL2A1, SELENOP, DAB2IP, GALNT9,
NDST1, UBE2J1, SLC4A8, SPTAN1, WDR74, CA4, GNA15, ADCK1, KRT19, SH3KBP1, EGFR, MRPS28, OGDHL, APOBEC1, LYN, TMEM106A, CARMIL1, MOGAT1, SRCIN1, GPR135, ZNF605, REXO6P, SNORD93, AFG3L1P, AOAH,
FHIT, ZNF433, GRK7, NAA25, CCDC91, DHRS3, NDUFC2, ATP1B4, CEP43, TRMT10C, TRAF4, BICD1, FGF5, TIPE1, COX7A2, MIR223, SKA1, CAPN2, TYW5, PLGRKT, SLX4IP, MCHR1, ZBTB18, P4HA2, SGIP1,
ARMC9, CHD6, CDK9, SFRP5, KCNH2, MIR200C, LOC90246, IRAG1, PRF1, CSGALNACT1, NCOA7, GDF15, PRDM4, SUMO3, SCNN1B, NTM, TULP2, IGF1R, INPP5F, TCEANC2, CDY1, DHRS2, FAM174A, NECTIN1, SNRNP70,
PJA2, NFKBIZ, AP1M1, SIRPD, SLC6A9, CYP51A1, TAF1, LOC145474, CTSC, MRPL55, KCNJ1, PCGF5, PSMG4, SF3A2, PLCB2, CCNH, CRISP2, LIPA, PSMC6, AQP1, OBI1, HARBI1, UCMA, ZNF829, THADA,
RNASE4, TRAFD1, QTMAN, CAPZA2, ACSS1, LINC01565, CD300A, NENF, CDCA3, POMK, ANAPC16, ILF3, CD63, OR52A1, ALOX12, LOC100130987, SENP7, ZNF616, LAMC3, ZNF254, BAK1, OSBPL9, TEC, DAB1, SMIM3,
FGD4, DLC1, CELF2, DSC1, LOC284837, MYO1D, CD302, MST1P2, GNG7, TIAM2, MUL1, ATP2A3, SLC60A2, HPCAL1, ABHD6, CKAP2L, CASS4, TPK1, TRIP12, TEX36, VSX1, SLC2A6, PRKACG, TRHR, FRRS1L,
H1-10, PPP1R21, TMEM131, CDYL, IHO1, RANBP2, SV2C, MRPS17, LGALS3BP, EFCAB5, TENT5C, LOC90834, TARS2, ARF4, MICAL3, MORN1, DTNB, UNC5B, HS2ST1, ATXN2L, SLC29A1, FCHSD2, RNF170, NUP58, TCEA3,
PDE4DIP, SUMO1P1, DNAAF10, DCTN4, CX3CR1, SH3RF1, DUSP3, UBC, HBB, WBP1L, ARV1, MPPED1, BTNL8, MINK1, YWHAE, FBXL13, AQP7P1, CKAP5, SELE, ZBTB17, DEDD2, NKX2-2, GATA6, OR2AT4, CSF2RB,
EGR3, TNR, CIMIP4, NFYB, SRRM1, ZZEF1, EPOR, DAGLB, SKIC8, ACTN1, ANKRD33B, GPR39, ADIPOQ, FOXO1, SPTLC2, SLC18A2, DAB2, CSNK1A1, AMHR2, ZNF704, DAD1, SLC44A2, RPP25, SLC7A1, H2BC26,
MIR132, PIK3R1, CNTNAP2, SH2D3C, HPGD, SH3PXD2A, ZFPM1, CTDSPL, CCDC97, EDDM3A, LINC02902, ABCB10, RSAD2, DNAH17, FGD3, SMG6, PITPNM2, CSMD1, TRIP13, EPS15, RTP5, CAMTA1, SLC2A9, RNF144A, C4orf36,
KLF11, FAM111A, HYCC1, HNMT, ACOT11, IQGAP2, EGR1, ZC3H12C, PRDX5, IRF2, CIITA, RAB6B, LAT2, RAD50, RAB32, UCA1, ZNF175, SMAD3, ERAP2, INPP4B, GTF3C5, HACD1, MED13, SEC22C, GADD45G,
LATS1, E2F3, PES1, PGPEP1, SYT2, SLMAP, CHSY1, TANC1, DESI1, MIR103A2, HK1, SCARF2, PLCB3, CELF1, SH3BGRL2, IL21, MIR519A2, OR51B4, AP2A2, SLC40A1, LEPR, HERC1, PIP5K1B, GTF2IRD2B, RCOR1,
TUBB2B, CD109, CEACAM18, TRIM63, SLC35A4, IRF2BPL, SDC3, FLJ45079, IFNAR1, SH2D4B, PIGR, PRKCB, BCYRN1, ASXL2, RNASET2, KCNE3, TMEM233, GALC, PAQR5, MTAP, CRADD, FRMD3, ARHGAP26, KAT6A, GRAMD2B,
HEMK1, TIFAB, FBXO48, EMCN, LDHB, CYB561, ZNF526, SDK2, MASP1, BCR, HSPBP1, PMVK, IRF2BP2, NEUROG2, ZCCHC14, STARD8, PODNL1, POU2F2, RAB27B, ST3GAL5, ROR2, TBC1D24, ADGRB1, SLC48A1, GZMB,
UBE2D3, LGALSL, TSNARE1, XYLT1, GPR137, SCARB1, ZNF628, RUNX1T1, PYY, FHIP1A, ITPK1, TXNRD2, TONSL, LHFPL2, AGTR1, ZSWIM6, ZNF521, MFF, RAPGEF4, ACKR2, FXN, DOCK10, SMARCC1, ASS1, CDC5L,
DRAM1, SIRT2, KEL, SPRYD7, DCBLD2, FBXL14, AKAP4, ST6GALNAC6, CTCF, PTK2, SNORD15B, MICAL2, CLASP1, FNTB, UCN3, ARRB1, WAS, CAPZA3, PRKAR1B, FAM234A, GAL, MRTFA, ARNT, SLC10A4, ZNF143,
SLFN14, PRMT1, STIM2, STOX2, SMARCD2, ZC3H14, CADM2, KNDC1, KLHDC1, HSPG2, AKAP10, SIRT3, BRPF3, NCOR2, DCAF13, SLC11A1, TLE4, CTNNBL1, ADRA2A, FMOD, R3HDM4, PDE10A, RCBTB2, ANKFY1, CMPK2,
LOC148696, LRRC43, ETV6, UBAC1, BSG, SP7, PARD6B, ACSL1, SPACA7, VBP1, MYH15, GSTA4, USP36, ASIC4, AHI1, GOLGA7B, PDIA4, MANEA, TOMM40, WDR37, PRIMA1, ACSM4, VILL, OR11L1, PIM1,
BAGE, ADGRD2, SIGLEC8, ATP6V0A1, ANKEF1, RGS22, AZIN2, MAPRE2, ATP6V0A2, LOC100130264, TAFA3, LIX1L, OSCP1, RPRD1A, OLFML3, DNAJB8, ULK4P3, FRS3, MTHFD2, DLGAP1, MIR30B, ANXA3, RGS3, OR1J1, PTAFR,
TNIK, CHIT1, PCK2, GLB1, CASK, ADGRG7, BBS9, MTHFR, GPR107, BRCC3, ZNF148, FAM111B, TMX4, TRIM13, HOOK2, LINC00323, QPRT, SSBP2, NR3C2, ADAM11, ABL1, MRPS27, RTN4R, TRA2B, ADAT1,
PSMD9, TRIM58, ABCC1, SCAMP2, B3GNT8, CANT1, LBR, ST3GAL1, SPEN, PPP2R5C, IL6ST, MUC2, TNRC6C, SMARCAL1, GTF3C6, MYO18A, PTGS1, IPCEF1, PPA2, MAP1LC3B2, CASP10, ZMYND8, NR3C1, BACH2, LNX2,
PLD3, ESRRG, GRAP2, CDH4, PECAM1, LOC646762, CHURC1, JAK1, CITED2, MARK3, CIPC, ACVR1B, TNPO1, GPRIN2, PLEKHG1, RXRG, IGF2R, SLC25A30, LDB1, C12orf76, BBC3, COL22A1, MED12L, LRRC8B, MBOAT1,
PHTF2, ALK, CCT6B, ZNF692, KCTD20, KMT5C, CXCL8, FLOT2, PRAM1, INKA2, THOC1, CD200R1L, PADI4, ADGRE1, GUCY2EP, MIR371A, FANK1, SGMS1, TBC1D10A, C4orf46, MYO1A, SRC, CRLS1, ARFGEF1, CNKSR3,
IFNGR2, CACNA2D3, MIER3, PCED1B, NFE2, PDK1, RAI1, KLHL3, FNBP1, TGFBR2, BCL2L13, RYR3, DNAJC5B, NBPF1, RARRES1, PFN1P2, TMEM60, SIGLEC15, TMEM74B, BPTF, NDUFAF4, MTSS1, PTPRD, PPM1H, LNPEP,
ZNF446, KNL1, MARF1, TSPAN14, ANKRD27, RALGPS1, ZFAT, WDR1, RBMS3, OR8G2P, LITAF, MPPE1, NDUFS2, SNORA79, TBX1, FOS, HELQ, CMTM5, DPY19L1, IMMP2L, POLR3B, SNX8, COX5A, EREG, AVEN,
HNRNPL, SNUPN, SLC28A3, COG2, ANAPC2, USP15, BAD, ITGB5, RAB3D, PLXDC2, TMED10, DIPK2A, MYO3B, EVA1C, GAPVD1, TNFAIP8, ANGEL1, SAXO6, SMYD3, CAT, UBE2O, PREX1, FAM117A, BTRC, IL12B,
SYN3, FAXDC2, KCNQ4, INTS14, CAPN14, RNASE2, P2RY2, CD82, PNRC1, SMIM12, PRMT3, GCHFR, CTSB, TVP23C, NRXN2, PRKAB1, CCR8, CHST12, CPQ, ITGA6, NUP35, JAM3, TSHZ2, CCDC88B, NEK6,
CSF3R, CEP135, ZNF445, DNER, RAB31, SH3GL3, ATF1, ZNRF1, NCK1, RC3H1, H4C5, ATR, PPFIA2, GYS2, C2CD4A, BCL11A, ABCC4, RPN1, DCAF1, CCR3, DRC4, GBP4, TMEM123, ZMIZ1, SPECC1,
ELF3, IKZF1, ACADM, SERP2, SP4, FBLN2, OLA1, H2AC6, ICA1, SGK1, NME7, GNPDA2, SMCO1, H3C10, DNAJC1, LRCH4, LCMT1, TSPAN18, FNDC1, STAC2, ZNF516, HYI, LRRFIP2, PDLIM1, NCOA4,
PWP2, MIR144, PTK7, FRG1BP, TAGAP, DNAJC6, LOC90784, NOL4L, IFT172, RAPGEF6, TTLL10, ZKSCAN7, ANO6, CDH23, ATG10, RESF1, CDC14A, BAALC, OR4D1, TMEM132B, RAB11A, FOXF1, AP5S1, ANGPT4, SBK2,
NEMP2, THRA, MPHOSPH6, GALNT15, RFFL, LOC284632, PTPRE, SLC11A2, PRIM2, IFRD1, RASSF2, PHB2, WBP4, DMAC2, ZNF784, NTN1, FYN, FAM81A, EPC1, ARHGAP19, TTLL12, TRIM62, DHRSX, GNA12, MAIP1,
SCGB1A1, MTURN, TNPO2, WIPF2, DPYSL3, NOTCH1, VSTM1, PAM, CHPT1, PLEKHG3, MFSD12, ENTHD1, VPS13B, SRP14, ARIH1, ASTN2, SNF8, LEPROTL1, RPL29, GALNT7, SLC66A1, CD58, DUSP5P1, PDIA5, CASQ1,
MAPKBP1, MIR202, ZMAT5, SLC44A3, MTRFR, HIF1A, TVP23B, LACTB, LOC441666, SH2B3, PRKAG2, CLCN3, SH3TC2, ADRB3, DCAF7, PIP5K1C, ZBTB48, RBPMS, TMEM255A, FUT2BP, C9, SHLD1, THEM4, FHL2, TUBGCP3,
GPR37L1, RAB14, FTH1, FAM110A, EMID1, FCGR2A, CDCP2, SRP68, INHBC, DNAI2, RIN3, SPIN1, ADGRG5, RNASE8, PILRB, MIR590, RCL1, ID2, BEX3, CAMK1D, SLC30A6, NFATC2, FRAS1

Set: GATA1-21571218-MEGAKARYOCYTES-HUMAN
Study: PMID:21571218
